Organism: Homo sapiens
Source: miEAA, GO Annotations indirect mature

microRNAs (268):
hsa-let-7a-2-3p, hsa-let-7a-5p, hsa-let-7b-5p, hsa-let-7c-3p, hsa-let-7c-5p, hsa-let-7d-5p, hsa-let-7e-5p, hsa-let-7f-5p, hsa-let-7g-3p, hsa-let-7g-5p, hsa-let-7i-5p, hsa-miR-100-5p, hsa-miR-106a-5p, hsa-miR-107, hsa-miR-10a-3p, hsa-miR-10a-5p, hsa-miR-1183, hsa-miR-1200, hsa-miR-1236-3p, hsa-miR-124-3p, hsa-miR-1244, hsa-miR-1245b-3p, hsa-miR-1247-3p, hsa-miR-1252-3p, hsa-miR-125b-5p,
hsa-miR-128-3p, hsa-miR-1289, hsa-miR-129-1-3p, hsa-miR-129-2-3p, hsa-miR-1296-3p, hsa-miR-1297, hsa-miR-1303, hsa-miR-1304-5p, hsa-miR-142-3p, hsa-miR-145-5p, hsa-miR-152-3p, hsa-miR-154-5p, hsa-miR-15a-5p, hsa-miR-16-1-3p, hsa-miR-16-5p, hsa-miR-17-3p, hsa-miR-181a-5p, hsa-miR-181b-5p, hsa-miR-181c-5p, hsa-miR-181d-5p, hsa-miR-1825, hsa-miR-185-5p, hsa-miR-192-5p, hsa-miR-193b-5p, hsa-miR-194-5p,
hsa-miR-196a-5p, hsa-miR-196b-5p, hsa-miR-1976, hsa-miR-199a-5p, hsa-miR-199b-5p, hsa-miR-19a-5p, hsa-miR-19b-1-5p, hsa-miR-19b-2-5p, hsa-miR-202-3p, hsa-miR-204-5p, hsa-miR-2052, hsa-miR-2053, hsa-miR-21-5p, hsa-miR-215-3p, hsa-miR-215-5p, hsa-miR-216a-3p, hsa-miR-216b-5p, hsa-miR-219a-5p, hsa-miR-222-5p, hsa-miR-2276-5p, hsa-miR-23b-3p, hsa-miR-24-3p, hsa-miR-25-3p, hsa-miR-26a-5p, hsa-miR-26b-5p,
hsa-miR-27a-3p, hsa-miR-27b-3p, hsa-miR-29b-3p, hsa-miR-302a-3p, hsa-miR-302a-5p, hsa-miR-302b-3p, hsa-miR-302c-3p, hsa-miR-302d-3p, hsa-miR-302e, hsa-miR-30a-3p, hsa-miR-30d-3p, hsa-miR-30e-3p, hsa-miR-3119, hsa-miR-3125, hsa-miR-3135b, hsa-miR-3136-5p, hsa-miR-3143, hsa-miR-3152-3p, hsa-miR-3183, hsa-miR-3191-5p, hsa-miR-3198, hsa-miR-3199, hsa-miR-32-5p, hsa-miR-324-5p, hsa-miR-326,
hsa-miR-330-5p, hsa-miR-335-3p, hsa-miR-33a-5p, hsa-miR-33b-3p, hsa-miR-33b-5p, hsa-miR-34a-5p, hsa-miR-3529-3p, hsa-miR-363-3p, hsa-miR-3652, hsa-miR-365a-5p, hsa-miR-365b-5p, hsa-miR-3662, hsa-miR-367-3p, hsa-miR-3681-3p, hsa-miR-3688-3p, hsa-miR-370-3p, hsa-miR-372-3p, hsa-miR-373-3p, hsa-miR-3916, hsa-miR-3928-3p, hsa-miR-3978, hsa-miR-411-5p, hsa-miR-425-5p, hsa-miR-4257, hsa-miR-4261,
hsa-miR-4262, hsa-miR-4279, hsa-miR-4294, hsa-miR-4309, hsa-miR-4324, hsa-miR-4418, hsa-miR-4430, hsa-miR-4439, hsa-miR-4445-5p, hsa-miR-4450, hsa-miR-4458, hsa-miR-4465, hsa-miR-4469, hsa-miR-4474-5p, hsa-miR-4500, hsa-miR-4513, hsa-miR-454-5p, hsa-miR-4637, hsa-miR-4667-3p, hsa-miR-4687-5p, hsa-miR-4691-5p, hsa-miR-4704-3p, hsa-miR-4712-5p, hsa-miR-4720-3p, hsa-miR-4722-3p,
hsa-miR-4723-3p, hsa-miR-4727-3p, hsa-miR-4732-3p, hsa-miR-4738-3p, hsa-miR-4764-5p, hsa-miR-4775, hsa-miR-4782-3p, hsa-miR-4796-3p, hsa-miR-4804-3p, hsa-miR-483-5p, hsa-miR-485-5p, hsa-miR-489-3p, hsa-miR-490-3p, hsa-miR-490-5p, hsa-miR-491-5p, hsa-miR-493-5p, hsa-miR-495-3p, hsa-miR-5003-3p, hsa-miR-500b-3p, hsa-miR-506-5p, hsa-miR-508-3p, hsa-miR-509-3-5p, hsa-miR-509-5p, hsa-miR-513a-5p, hsa-miR-5189-3p,
hsa-miR-518c-5p, hsa-miR-5193, hsa-miR-5195-3p, hsa-miR-5195-5p, hsa-miR-519a-3p, hsa-miR-519b-3p, hsa-miR-519c-3p, hsa-miR-520a-3p, hsa-miR-520b-3p, hsa-miR-520c-3p, hsa-miR-520d-3p, hsa-miR-520e-3p, hsa-miR-520f-5p, hsa-miR-543, hsa-miR-544b, hsa-miR-548a-3p, hsa-miR-548ah-3p, hsa-miR-548am-3p, hsa-miR-548ar-3p, hsa-miR-548az-3p, hsa-miR-548e-3p, hsa-miR-548f-3p, hsa-miR-548g-3p, hsa-miR-548o-3p, hsa-miR-5571-5p,
hsa-miR-5582-3p, hsa-miR-5681b, hsa-miR-569, hsa-miR-5693, hsa-miR-5697, hsa-miR-591, hsa-miR-618, hsa-miR-627-3p, hsa-miR-629-3p, hsa-miR-633, hsa-miR-642a-5p, hsa-miR-645, hsa-miR-648, hsa-miR-6502-3p, hsa-miR-6515-3p, hsa-miR-660-3p, hsa-miR-6727-3p, hsa-miR-6747-3p, hsa-miR-6749-3p, hsa-miR-6756-3p, hsa-miR-6759-3p, hsa-miR-6760-5p, hsa-miR-6764-3p, hsa-miR-6766-3p, hsa-miR-6769b-3p,
hsa-miR-6773-3p, hsa-miR-6778-3p, hsa-miR-6779-3p, hsa-miR-6780a-3p, hsa-miR-6791-3p, hsa-miR-6792-3p, hsa-miR-6796-3p, hsa-miR-6812-3p, hsa-miR-6817-3p, hsa-miR-6824-3p, hsa-miR-6826-3p, hsa-miR-6829-3p, hsa-miR-6830-3p, hsa-miR-6832-5p, hsa-miR-6847-5p, hsa-miR-6855-3p, hsa-miR-6857-3p, hsa-miR-6857-5p, hsa-miR-6859-5p, hsa-miR-6869-5p, hsa-miR-6873-3p, hsa-miR-6878-5p, hsa-miR-6879-3p, hsa-miR-6881-3p, hsa-miR-6883-3p,
hsa-miR-6887-3p, hsa-miR-6895-3p, hsa-miR-7110-3p, hsa-miR-7111-3p, hsa-miR-760, hsa-miR-770-5p, hsa-miR-7976, hsa-miR-8052, hsa-miR-8064, hsa-miR-8066, hsa-miR-8485, hsa-miR-891a-3p, hsa-miR-892c-5p, hsa-miR-92a-3p, hsa-miR-92b-3p, hsa-miR-943, hsa-miR-98-5p, hsa-miR-99a-5p

microRNA set: chondrocyte proliferation (GO:0035988)
